microRNA set: Stimuli-sensing channels
Species: Homo sapiens
Database: miEAA, miRPathDB Reactome mature

microRNAs (5):
hsa-miR-301b-3p hsa-miR-3666 hsa-miR-4295 hsa-miR-4639-5p hsa-miR-4776-5p
